Organism: Homo sapiens
Source: Human Phenotype Ontology gene annotations

Genes with this phenotype in their diseases (10):
- ALG12 (ALG12 alpha-1,6-mannosyltransferase): ALG12-CDG (ORPHA:79324, occasional)
- CDC42BPB (CDC42 binding protein kinase beta): Chilton-Okur-Chung neurodevelopmental syndrome (OMIM:619841, 1/14)
- RFX7 (regulatory factor X7): intellectual developmental disorder, autosomal dominant 71, with behavioral abnormalities (OMIM:620330, 1/14)
- FEM1B (fem-1 homolog B): neurodevelopmental disorder with behavioral, ear, and skeletal abnormalities (OMIM:621263, 2/2)
- ADNP (activity dependent neuroprotector homeobox): ADNP-related multiple congenital anomalies - intellectual disability - autism spectrum disorder (OMIM:615873, 1/10)
- GRIA1 (glutamate ionotropic receptor AMPA type subunit 1): intellectual developmental disorder, autosomal dominant 67 (OMIM:619927, 1/4)
- AMOTL1 (angiomotin like 1): craniofaciocardiohepatic syndrome (OMIM:621192, 1/1)
- CACNA2D1 (calcium voltage-gated channel auxiliary subunit alpha2delta 1): developmental and epileptic encephalopathy 110 (OMIM:620149, 1/2)
- CAMK2A (calcium/calmodulin dependent protein kinase II alpha): intellectual developmental disorder, autosomal dominant 53 (OMIM:617798, 1/14)
- RNU2-2 (RNA, U2 small nuclear 2): developmental and epileptic encephalopathy 119 (OMIM:621304, 1/1)

Phenotype: Posterior plagiocephaly
Asymmetry of the posterior part of the skull.
Identifier: HP:0011327
Synonyms: Deformational posterior plagiocephaly; Occipital plagiocephaly
Parent terms: is a Plagiocephaly
